RIPK2 (receptor interacting serine/threonine kinase 2)
Homo sapiens, KEA3, GTEx.coexp library

Content: genes co-expressed with the kinase across GTEx samples

Co-expressed genes (300):
ARAP1-AS2, IFNGR2, EMILIN2, REL, ACTR3, DCLRE1B, ZC3HAV1, PTPN22, RELT, HLA-B, TBX21, CARD19, BAX, HLA-A, DOCK2, TGFB1, APOBEC3G, SH3KBP1, CD28, CD96, H1-3, HLA-DQB1-AS1, IFI16, AGO2, KLHL36,
OSM, BORCS5, TRIM38, MED30, RGS10, DUSP2, FAS, FMNL1, CXorf38, ZNF394, ATG7, PYHIN1, HCAR2, BMP2K, TRAT1, SUSD1, ANXA2R, SNX20, ZUP1, RHOG, TXK, IL27RA, IFNAR2, HELZ2, LITAF,
ABI3, EMP3, DENND1C, FAM91A1, BATF, GLA, RIT1, RELA, CD99P1, PTGER2, CNN2, APOBEC3H, IL12RB1, SEMA3F-AS1, HSH2D, MCTP2, RRN3P2, SH2D1A, NCKAP1L, RAC2, RHOH, MX2, IFI30, RLF, LINC01841,
IL2RG, RUNX3, USP4, COTL1, CDC42, RFC2, ELL, DENND3, RIN3, VASP, SAMD3, HBA2, NCR3, CD58, LCP2, POU5F1P3, GPR132, DARS1-AS1, OTULIN, WIPF1, PRKD2, PATL1, PDE6G, SNORA70, FASLG,
ANKRD44, SCLT1, TMEM106A, MOB3A, RAB8B, MASTL, H2AC20, SNORA48, ARPC5, FERMT3, ARPC2, GPR65, SNORD35B, TAP1, RUBCNL, RABGEF1, ARID3A, ASTL, ERICH1, XCL1, BACC1, CDK2, DOK2, APOBEC3D, SP100,
ZNF267, ZNFX1, CD40LG, TIGIT, DLEU2, NDE1, GABPB1, PAK2, CARD16, GRAP2, HAVCR2, RAB8A, ISG20, RASSF1, LYN, DOK1, RELB, LAPTM5, ZNF433-AS1, NOP10, STX11, MYO1G, TLE3, KAT6A, SMNDC1,
ITGA4, ITGAL, CD244, MCUB, TNFRSF9, STK4, GNAI2, FBXW4P1, LSP1, POLR1H, GZMB, PDCD1, LY9, HELB, NINJ1, PTPN2, ZBP1, CD37, ERI1, CLEC2B, CMTM7, TNFRSF10A, CD7, SNORD89, ELF4,
RNASEK, KLRB1, PPP1R18, C5AR1, PLK3, LCK, ARHGDIA, TNFAIP8, SYTL3, NFKBIE, BBC3, TMPPE, NXT1, CCR4, INE1, CYTIP, IRF7, XCL2, ZNF410, NFKB1, HCST, GPR183, ZNF277, SLA2, RAB44,
TNFAIP3, SLC15A3, CD300E, STK10, GNGT2, TNFRSF1B, SPOPL, LPXN, ADAM8, GNA13, ZNF581, MICB, GFI1, STK17B, MAP3K8, LINC02384, ST8SIA4, MATN1-AS1, SNORA64, RNF24, NFKBID, SKAP1, RAP1B, FLT3LG, RNF113A,
NRROS, ADPGK, CASP4, RBM15, BCL2A1, SNORD10, NUTM2B-AS1, CD300A, GPR174, KCNA3, ICOS, ZNF800, LRRC57, PSMB9, CD101, APOBEC3F, M6PR, IL21R, SH3BGRL3, SPN, PLAUR, CSGALNACT2, RILPL2, RYBP, PIK3R5,
ZCCHC7, SH2D2A, STK17A, IRF1, HLA-L, BIN3, ARID5A, CD300LB, RMC1, NOD2, PATL2, PFN1, KLRK1, CLIC1, PDK3, MR1, RHBDF2, SASH3, IL2RB, FXYD5, TRPV2, TOR1A, PCED1B-AS1, SP110, NRM,
HCAR3, CD86, TAGAP, IRF2, NFKB2, ADCY7, ELF1, CD247, PLEK, TREM1, SAMSN1, MOB1A, CYTOR, INTS4, GTPBP1, IPMK, MSN, TUT7, SLFN12L, GZMM, DGCR11, VTI1A, NPAT, CGAS, PXN-AS1
